Organism: Xenopus tropicalis
Source: Gene Ontology annotations
Aspect: biological process
Evidence codes: IBA biological aspect of ancestor; IEA electronic annotation

Genes annotated directly (2):
- LOC116411584 (TBC1 domain family member 20-like): acts upstream of or within, IEA
- tbc1d20 (TBC1 domain family member 20): acts upstream of or within, IEA

Genes annotated directly: involved in, IBA (5):
- snx10 (sorting nexin 10)
- sar1a (secretion associated, Ras related GTPase 1A)
- snx11 (sorting nexin 11)
- sort1 (sortilin 1)
- sar1b (secretion associated, Ras related GTPase 1B)

Further genes annotated to more specific terms (121):
- washc5 (WASH complex subunit 5)
- ap3b1 (adaptor related protein complex 3 subunit beta 1)
- yipf7 (Yip1 domain family member 7)
- zdhhc15 (zinc finger DHHC-type containing 15)
- atp6v1g3 (ATPase, H+ transporting, lysosomal 13kDa, V1 subunit G3)
- vps37b (VPS37B, ESCRT-I subunit)
- washc4 (WASH complex subunit 4)
- chmp6 (charged multivesicular body protein 6)
- gpr143l (G protein-coupled receptor 143 like)
- arfgef2 (ARF guanine nucleotide exchange factor 2)
- sqstm1 (sequestosome 1)
- shroom2 (shroom family member 2)
- zdhhc20 (zinc finger, DHHC-type containing 2)
- rab7a (RAB7A, member RAS oncogene family)
- plekhj1 (pleckstrin homology domain containing J1)
- vps11 (VPS11, CORVET/HOPS core subunit)
- vti1b
- fhip1b (FHF complex subunit HOOK interacting protein 1B)
- stx2 (syntaxin 2)
- pi4k2b (phosphatidylinositol 4-kinase type 2 beta)
- prrt2 (proline-rich transmembrane protein 2)
- znf385b (zinc finger protein 385B)
- uso1
- pheta1 (PH domain containing endocytic trafficking adaptor 1)
- pmel (premelanosome protein)
- rab34 (RAB34, member RAS oncogene family)
- gpr143 (G protein-coupled receptor 143)
- stx5 (syntaxin 5)
- gosr2 (golgi SNAP receptor complex member 2)
- preb (prolactin regulatory element binding)
- cul3 (cullin 3)
- bet1 (Bet1 golgi vesicular membrane trafficking protein)
- sec22b
- aktip (AKT interacting protein)
- sec23b (Sec23 homolog B, COPII coat complex component)
- chmp4c (charged multivesicular body protein 4C)
- snap91 (synaptosome associated protein 91kDa)
- vps41 (VPS41, HOPS complex subunit)
- hps4 (HPS4, biogenesis of lysosomal organelles complex 3 subunit 2)
- tfg (trafficking from ER to golgi regulator)
- atp6v1h (ATPase, H+ transporting, lysosomal 50/57kDa, V1 subunit H)
- snx33 (sorting nexin 33)
- atp6v1g1 (ATPase, H+ transporting, lysosomal 13kDa, V1 subunit G1)
- LOC100491227 (synaptosomal-associated protein 25)
- vps18 (VPS18, CORVET/HOPS core subunit)
- sec23a (Sec23 homolog A, COPII coat complex component)
- sec31b (SEC31 homolog B, COPII coat complex component)
- vamp7
- pheta2 (PH domain containing endocytic trafficking adaptor 2)
- rubcnl (RUN and cysteine rich domain containing beclin 1 interacting protein like)
- picalml (phosphatidylinositol binding clathrin assembly protein like)
- dtnbp1 (dystrobrevin binding protein 1)
- LOC116412032
- mx1 (MX dynamin-like GTPase 1)
- syt4 (synaptotagmin 4)
- snap23 (synaptosome associated protein 23kDa)
- stx7 (syntaxin 7)
- srpx (sushi repeat containing protein X-linked)
- sec24a (SEC24 homolog A, COPII coat complex component)
- ap3d1 (adaptor related protein complex 3 subunit delta 1)
- tyrp1 (tyrosinase-related protein 1)
- pikfyve (phosphoinositide kinase, FYVE finger containing)
- sec13 (SEC13 homolog, nuclear pore and COPII coat complex component)
- golph3 (golgi phosphoprotein 3 (coat-protein))
- tgfbrap1 (transforming growth factor beta receptor associated protein 1)
- vti1a
- pi4k2a (phosphatidylinositol 4-kinase type 2 alpha)
- stx1a (syntaxin 1A)
- snap25 (synaptosome associated protein 25kDa)
- stx12 (syntaxin 12)
- serpine2 (serpin peptidase inhibitor, clade E (nexin, plasminogen activator inhibitor type 1), member 2)
- vamp1
- rab38 (RAB38, member RAS oncogene family)
- syt7 (synaptotagmin 7)
- tmed9 (transmembrane p24 trafficking protein 9)
- LOC100496796 (synaptotagmin-4)
- picalm (phosphatidylinositol binding clathrin assembly protein)
- sec24b (SEC24 homolog B, COPII coat complex component)
- snap29 (synaptosome associated protein 29kDa)
- stx3 (syntaxin 3)
- stx16 (syntaxin 16)
- LOC101732662 (sesquipedalian-1)
- chmp4b (charged multivesicular body protein 4B)
- agfg1 (ArfGAP with FG repeats 1)
- dnm3 (dynamin 3)
- zdhhc2 (zinc finger DHHC-type containing 2)
- LOC100491292 (circularly permutated Ras protein 1)
- LOC100144286
- lamtor1 (late endosomal/lysosomal adaptor, MAPK and MTOR activator 1)
- stx4 (syntaxin 4)
- yipf4 (Yip1 domain family member 4)
- dnm2 (dynamin 2)
- dnajc13 (DnaJ heat shock protein family (Hsp40) member C13)
- tsnare1 (t-SNARE domain containing 1)
- syt11 (synaptotagmin 11)
- vamp3
- chmp5 (charged multivesicular body protein 5)
- vamp2
- stx1b (syntaxin 1B)
- abcb6 (ATP binding cassette subfamily B member 6 (LAN blood group))
- vamp8
- plekhf2 (pleckstrin homology and FYVE domain containing 2)
- plekha3 (pleckstrin homology domain containing A3)
- hps1 (HPS1, biogenesis of lysosomal organelles complex 3 subunit 1)
- dnm1 (dynamin 1)
- chrna2 (cholinergic receptor, nicotinic alpha 2)
- arfgap2 (ARF GTPase activating protein 2)
- uvrag (UV radiation resistance associated)
- golph3l (golgi phosphoprotein 3-like)
- atp13a2 (ATPase cation transporting 13A2)
- vps8 (VPS8, CORVET complex subunit)
- arfgap3 (ARF GTPase activating protein 3)
- plekhf1 (pleckstrin homology and FYVE domain containing 1)
- sec24c (SEC24 homolog C, COPII coat complex component)
- sec24d (SEC24 homolog D, COPII coat complex component)
- atp6v1g2 (ATPase H+ transporting V1 subunit G2)
- pef1 (penta-EF-hand domain containing 1)
- rab32 (RAB32, member RAS oncogene family)
- sec31a (SEC31 homolog A, COPII coat complex component)
- usp8 (ubiquitin specific peptidase 8)
- gosr1 (golgi SNAP receptor complex member 1)

GO term: vesicle organization
A process that is carried out at the cellular level which results in the assembly, arrangement of constituent parts, or disassembly of a vesicle.
Identifier: GO:0016050
Synonyms: vesicle organisation
Parent terms: is a organelle organization
Child terms with annotated genes: phagolysosome assembly (7); vesicle budding from membrane (33); vesicle coat assembly (9); vesicle fusion (46); endosome organization (22); synaptic vesicle maturation (8); secretory granule organization (3); pigment granule organization (11)
